# protein transport to vacuole involved in ubiquitin-dependent protein catabolic process via the multivesicular body sorting pathway

Organism: Homo sapiens
Source: Harmonizome dataset GO Biological Process Annotations 2023
Set type: biological process
Association: gene-biological process associations from curated gene annotations
Measurement: association by literature curation

The process of directing proteins towards the vacuole using signals contained within the protein, occurring that contributes to protein catabolism via the multivesicular body (MVB) pathway. (Gene Ontology, GO_0043328)

Genes (15):
- STAM (signal transducing adaptor molecule)
- MVB12A (multivesicular body subunit 12A)
- TSG101 (tumor susceptibility 101)
- VPS37A (VPS37A subunit of ESCRT-I)
- PTPN23 (protein tyrosine phosphatase non-receptor type 23)
- SNF8 (SNF8 subunit of ESCRT-II)
- VPS37C (VPS37C subunit of ESCRT-I)
- VPS25 (vacuolar protein sorting 25 homolog)
- VPS37B (VPS37B subunit of ESCRT-I)
- VPS37D (VPS37D subunit of ESCRT-I)
- VPS36 (vacuolar protein sorting 36 homolog)
- HGS (hepatocyte growth factor-regulated tyrosine kinase substrate)
- UBAP1 (ubiquitin associated protein 1)
- VPS28 (VPS28 subunit of ESCRT-I)
- STAM2 (signal transducing adaptor molecule 2)

Link: http://amigo.geneontology.org/amigo/term/GO_0043328
